Organism: Mus musculus
Source: miEAA, NPInter mature

microRNAs (14):
mmu-miR-1224-5p, mmu-miR-1962, mmu-miR-214-3p, mmu-miR-31-3p, mmu-miR-330-3p, mmu-miR-378a-3p, mmu-miR-432, mmu-miR-466d-3p, mmu-miR-466k, mmu-miR-485-3p, mmu-miR-669a-5p, mmu-miR-691, mmu-miR-761, mmu-miR-764-3p

microRNA set: Zfp691
